Organism: Homo sapiens
Source: Enrichr library DSigDB
Set type: genes related to a drug: targets, kinase assay hits, perturbation signatures and literature links
Resource: http://tanlab.ucdenver.edu/DSigDB/DSigDBv1.0/

Genes (20):
- ABCC4 (ATP binding cassette subfamily C member 4 (PEL blood group))
- ALB (albumin)
- AOX1 (aldehyde oxidase 1)
- ATP8A2 (ATPase phospholipid transporting 8A2)
- BAZ2B (bromodomain adjacent to zinc finger domain 2B)
- CDT1 (chromatin licensing and DNA replication factor 1)
- CYP2C8 (cytochrome P450 family 2 subfamily C member 8)
- HBB (hemoglobin subunit beta)
- IDH1 (isocitrate dehydrogenase (NADP(+)) 1)
- IL6 (interleukin 6)
- ITPA (inosine triphosphatase)
- KDM4A (lysine demethylase 4A)
- MTHFR (methylenetetrahydrofolate reductase)
- PAX8 (paired box 8)
- TG (thyroglobulin)
- TNF (tumor necrosis factor)
- TNFRSF10B (TNF receptor superfamily member 10b)
- TPMT (thiopurine S-methyltransferase)
- TYMS (thymidylate synthetase)
- XDH (xanthine dehydrogenase)

Set: 6-MERCAPTOPURINE MONOHYDRATE BOSS
